Set: PMC8346236-NIHMS1724355-supplement-6.xlsx-HBEC Up genes-Tead peaks-Unnamed 1
Species: Homo sapiens
Database: Enrichr library Rummagene signatures
Study: PMC8346236
Set type: gene sets mined from supplementary tables of open-access papers
Resource: https://rummagene.com/

Labelled up (31):
- AMN (amnion associated transmembrane protein)
- APOL1 (apolipoprotein L1)
- APOL2 (apolipoprotein L2)
- B9D2 (B9 domain containing 2)
- CAPN9 (calpain 9)
- CASP1 (caspase 1)
- DZIP1 (DAZ interacting zinc finger protein 1)
- EPSTI1 (epithelial stromal interaction 1)
- FRAT1 (FRAT regulator of Wnt signaling pathway 1)
- FRMD8 (FERM domain containing 8)
- FRMD8P1 (FERM domain containing 8 pseudogene 1)
- HIP1R (huntingtin interacting protein 1 related)
- IDUA (alpha-L-iduronidase)
- KLHL3 (kelch like family member 3)
- LRP4 (LDL receptor related protein 4)
- RAB17 (RAB17, member RAS oncogene family)
- RAB30 (RAB30, member RAS oncogene family)
- SALL2 (spalt like transcription factor 2)
- SHF (Src homology 2 domain containing F)
- SLC37A2 (solute carrier family 37 member 2)
- SLC6A6 (solute carrier family 6 member 6)
- SORL1 (sortilin related receptor 1)
- SPDEF (SAM pointed domain containing ETS transcription factor)
- SSBP2 (single stranded DNA binding protein 2)
- THRA (thyroid hormone receptor alpha)
- TMTC1 (transmembrane O-mannosyltransferase targeting cadherins 1)
- ZNF486 (zinc finger protein 486)
- ZNF506 (zinc finger protein 506)
- ZNF679 (zinc finger protein 679)
- ZNF722 (zinc finger protein 722)
- ZNF735 (zinc finger protein 735)
